Organism: Homo sapiens
Source: Harmonizome dataset DISEASES Text-mining Gene-Disease Association Evidence Scores
Set type: disease
Association: gene-disease associations from automated text-mining of biomedical literature
Measurement: association by text-mining

Genes (22):
SLC25A22, STXBP1, SLC1A6, GABRA1, GLDC, SPTAN1, SPTBN2, SUOX, ITPR3, ERBB4, ITPR1, CDKL5, SLC1A3, CYLD, TPH1, NRG1, POMC, MNX1, PIGA, NPY, TH, TRH

Gene set: early myoclonic encephalopathy
